# medium-chain fatty acid metabolic process

Organism: Rattus norvegicus
Source: Gene Ontology annotations
Aspect: biological process
Evidence codes: IEA electronic annotation; ISO sequence orthology; ISS sequence or structural similarity

The chemical reactions and pathways involving a medium-chain fatty acid. A medium-chain fatty acid has an aliphatic tail containing 6 to 12 carbons.

Genes annotated directly (5):
- Acadm (acyl-CoA dehydrogenase medium chain): involved in, ISO
- Ces1d (carboxylesterase 1D): involved in, ISO
- Acad9 (acyl-CoA dehydrogenase family, member 9): involved in, ISO
- Crat (carnitine O-acetyltransferase): involved in, ISS; IEA; ISO
- Crot (carnitine O-octanoyltransferase): involved in, ISO; ISS PMID:10486279

Further genes annotated to more specific terms (11):
Cyp4a1, Olah, Abhd3, Abhd2, Oxsm, Abhd1, Cyp4a2l1, Cyp4a3, Cyp4a8, Acot7, Cyp4a2

Identifier: GO:0051791
Synonyms: medium chain fatty acid metabolic process; medium chain fatty acid metabolism; medium-chain fatty acid metabolism
Parent terms: is a fatty acid metabolic process
Child terms with annotated genes: lauric acid metabolic process (5); medium-chain fatty acid biosynthetic process (6); medium-chain fatty acid catabolic process (4)
